Relations of Homo sapiens GRTP1 in curated interaction databases, through Pathway Commons

GRTP1 interacts with ATP2A1 (IntAct/BioGRID) [PMID 28514442]; FBXL19 (BioGRID) [PMID 33961781]; GJB7 (IntAct/BioGRID) [PMID 28514442, 33961781]; HNRNPL (BioGRID) [PMID 28611215]; KIF14 (BioGRID) [PMID 31586073]; MAGEA3 (BioGRID) [PMID 33961781]; MINDY1 (IntAct/BioGRID) [PMID 28514442, 33961781]; NES (IntAct/BioGRID) [PMID 26496610]; PCDHGC3 (IntAct/BioGRID) [PMID 28514442, 33961781]; TBRG1 (BioGRID) [PMID 33961781]; TOP3B (BioGRID) [PMID 35748872]; UBB (IntAct/BioGRID) [PMID 28514442, 33961781].